# increased mitotic DNA damage checkpoint activation

Organism: Schizosaccharomyces pombe
Source: PomBase single-locus phenotype annotations

A cell cycle checkpoint phenotype in which the incidence of mitotic cell cycle arrest or delay due to regulation by any mitotic DNA damage checkpoint is greater than in wild type under any specified set of conditions.

Genes whose perturbation gives this phenotype (5):
- mis4 (adherin Mis4): mis4-242 (amino_acid_mutation, Not assayed or wild type, microscopy) PMID:9808627
- tpz1 (telomere-protecting protein): tpz1-L449A (amino_acid_mutation, Not assayed or wild type, microscopy) PMID:24013504
- rad57 (DNA recombination mediator, RecA family ATPase Rad57/Rhp57): rad57delta (deletion, Western blot assay) PMID:19185548
- nrm1 (protein nrm1): nrm1delta (deletion, Western blot assay) PMID:25533348
- cdc20 (DNA polymerase epsilon catalytic subunit Cdc20): cdc20-P287R (amino_acid_mutation, Not assayed or wild type, Western blot assay) PMID:34228709

Further genes annotated to more specific terms (2):
- top3 (DNA topoisomerase III)
- hst4 (histone deacetylase, Sirtuin family, NAD-dependent Hst4)

Identifier: FYPO:0001707
Parent terms: is a abnormal mitotic DNA damage checkpoint
Child terms with annotated genes: increased activation of S-phase DNA damage checkpoint (2)
